toll-like receptor 3 signaling pathway
Canis lupus familiaris, Gene Ontology annotations

The series of molecular signals initiated by a ligand binding to the endolysosomal toll-like receptor 3.

Identifier: GO:0034138
Synonyms: TLR3 signaling pathway; toll-like receptor 3 signalling pathway
Parent terms: is a endolysosomal toll-like receptor signaling pathway
Aspect: biological process
Evidence codes: IBA biological aspect of ancestor; IEA electronic annotation

Genes annotated directly (5):
- HAVCR2 (hepatitis A virus cellular receptor 2): involved in, IEA
- TLR3 (toll like receptor 3): involved in, IEA
- TNIP2 (TNFAIP3 interacting protein 2): involved in, IBA; IEA
- OAS1 (2'-5'-oligoadenylate synthetase 1): involved in, IEA
- UNC93B1 (unc-93 homolog B1, TLR signaling regulator): involved in, IBA; IEA
